Compound: PD227958
Species: Homo sapiens
Database: Probes & Drugs

Targets (4):
- ALDH1A1 (aldehyde dehydrogenase 1 family member A1): biochemical pActivity 4.55
- KDM4E (lysine demethylase 4E): biochemical pActivity 4.55
- MAPK1 (mitogen-activated protein kinase 1): biochemical pActivity 7.9
- TGR: biochemical pActivity 4.05
